GO term: galactose transmembrane transporter activity
Species: Mus musculus
Database: Gene Ontology annotations
Description: Enables the transfer of galactose from one side of a membrane to the other. D-galactose is widely distributed in combined form in plants, animals and microorganisms as a constituent of oligo- and polysaccharides; it also occurs in galactolipids and as its glucoside in lactose and melibiose.
Identifier: GO:0005354
Parent terms: is a hexose transmembrane transporter activity
Child terms with annotated genes: galactose:sodium symporter activity (1); galactose:proton symporter activity (1)
Aspect: molecular function
Evidence codes: IEA electronic annotation; ISO sequence orthology; ISS sequence or structural similarity

Genes annotated directly (3):
- Slc2a3 (solute carrier family 2 (facilitated glucose transporter), member 3): enables, ISS; ISO
- Slc2a2 (solute carrier family 2 (facilitated glucose transporter), member 2): enables, ISS; IEA; ISO
- Slc2a8 (solute carrier family 2, (facilitated glucose transporter), member 8): enables, ISO PMID:10671487

Further genes annotated to more specific terms (2):
Slc45a1 Slc5a1
